phosphatidylinositol-3-phosphate binding
Candida dubliniensis CD36, Gene Ontology annotations

Binding to phosphatidylinositol-3-phosphate, a derivative of phosphatidylinositol in which the inositol ring is phosphorylated at the 3' position.

Identifier: GO:0032266
Synonyms: phosphatidylinositol 3-phosphate binding; PtdIns-3-P binding
Parent terms: is a phosphatidylinositol phosphate binding
Aspect: molecular function
Evidence codes: IEA electronic annotation

Genes annotated directly (1):
- VPS36 (ESCRT-II subunit protein): enables, IEA
